Gene list: MP_ABNORMAL_CONJUNCTIVAL_EPITHELIUM_MORPHOLOGY
Species: Mus musculus
Database: MSigDB 2026.2.Mm, Mammalian Phenotype Ontology
Description: any structural anomaly of the conjunctival layer of epithelial cells covering inner surface of the eyelid and the front of the eyeball except over the cornea
Exact source: MP:0004481

Members (6):
Fas, Nrtn, Thbs1, Plg, Muc5ac, Nfkbiz
